Disease: hereditary spherocytosis
Species: Mus musculus
Database: Rat Genome Database disease ontology annotations
Description: A congenital hemolytic anemia characterized by the production of red blood cells with a sphere shape, rather than the normal biconcave disk shape.
Identifier: DOID:12971
Synonyms: acholuric jaundice; chronic acholuric jaundice; congenital hemolytic jaundice; congenital spherocytic hemolytic anemia; congenital spherocytosis; Debrie's familial haemolytic disease
Parent terms: is a obstructive jaundice; is a congenital hemolytic anemia
Child terms with annotated genes: hereditary spherocytosis type 1 (4); hereditary spherocytosis type 2 (2); hereditary spherocytosis type 3 (3); hereditary spherocytosis type 4 (2); hereditary spherocytosis type 5 (1)
Evidence codes: IAGP association of genotype and phenotype; IMP mutant phenotype; ISO sequence orthology

Genes annotated directly (11):
- Ank1 (ankyrin 1, erythroid): IAGP PMID:19179303; IAGP PMID:21193012; IAGP PMID:23934996; 4 more | severity, IAGP PMID:14671619
- Slc4a1 (solute carrier family 4 (anion exchanger), member 1): ISO from ClinVar PMID:10745622; ISO from CTD PMID:1378323; ISO PMID:8282779; 3 more
- Cad (carbamoyl-phosphate synthetase 2, aspartate transcarbamylase, and dihydroorotase): ISO from CTD PMID:38827
- Gpi1 (glucose-6-phosphate isomerase 1): ISO from ClinVar PMID:25741868
- Epb42 (erythrocyte membrane protein band 4.2): ISO PMID:1558976
- Klf1 (Kruppel-like transcription factor 1 (erythroid)): IAGP from MouseDO; IAGP PMID:20691777
- Sptb (spectrin beta, erythrocytic): ISO from ClinVar PMID:1391962; ISO from CTD PMID:19538529; ISO PMID:19538529
- Umps (uridine monophosphate synthetase): ISO from CTD PMID:38827
- Dhodh (dihydroorotate dehydrogenase): ISO from CTD PMID:38827
- Spta1 (spectrin alpha, erythrocytic 1): IAGP PMID:11920196; ISO from ClinVar PMID:15384986; ISO PMID:15384986
- Rnf213 (ring finger protein 213): ISO from ClinVar PMID:25741868

Further genes annotated to more specific terms (4):
Add2 Slc7a7 Szt2 Tbx1
